Organism: Bos taurus
Source: Gene Ontology annotations
Aspect: biological process
Evidence codes: IEA electronic annotation

Genes annotated directly (1):
- SENP6 (SUMO specific peptidase 6): involved in, IEA

Further genes annotated to more specific terms (16):
CHMP6, DYNC1H1, PLK1, DRG1, CHMP3, HSPA1A, VPS4B, TPR, CHMP1B, CCSAP, SPAG5, EML3, MAPK15, CHMP4C, CHMP5, CHMP4A

GO term: regulation of spindle assembly
Any process that modulates the rate, frequency or extent of spindle assembly. Spindle assembly is the aggregation, arrangement and bonding together of a set of components to form the spindle, the array of microtubules and associated molecules that serves to move duplicated chromosomes apart.
Identifier: GO:0090169
Synonyms: regulation of spindle formation
Parent terms: is a regulation of spindle organization; is a regulation of organelle assembly
Regulates: regulates spindle assembly
Child terms with annotated genes: regulation of mitotic spindle assembly (13); positive regulation of spindle assembly (3)
